MAP3K1 role in promoting and blocking gonadal determination
Homo sapiens, Harmonizome dataset WikiPathways Pathways 2024

Link: https://www.wikipathways.org/pathways/WP4872.html
Set type: pathway
Association: protein-pathway associations from curated pathways
Measurement: association by literature curation

Genes (17):
AXIN1, CTNNB1, FGF9, FGFR2, FOXL2, FRAT1, GADD45G, GSK3B, MAP3K1, MAP3K4, MAPK1, MAPK11, RHOA, ROCK1, SOX9, SRY, WNT4
